Organism: Homo sapiens
Source: miEAA, miRPathDB GO Molecular function mature

microRNAs (45):
- hsa-let-7a-5p
- hsa-let-7b-5p
- hsa-miR-1233-5p
- hsa-miR-125a-5p
- hsa-miR-1343-5p
- hsa-miR-145-5p
- hsa-miR-146a-5p
- hsa-miR-16-1-3p
- hsa-miR-193b-3p
- hsa-miR-19a-3p
- hsa-miR-19b-3p
- hsa-miR-206
- hsa-miR-21-5p
- hsa-miR-2110
- hsa-miR-22-3p
- hsa-miR-223-3p
- hsa-miR-27a-3p
- hsa-miR-30c-5p
- hsa-miR-3123
- hsa-miR-3150a-3p
- hsa-miR-3175
- hsa-miR-324-3p
- hsa-miR-324-5p
- hsa-miR-34a-5p
- hsa-miR-410-3p
- hsa-miR-429
- hsa-miR-449a
- hsa-miR-4510
- hsa-miR-4749-3p
- hsa-miR-548as-3p
- hsa-miR-6127
- hsa-miR-6129
- hsa-miR-6130
- hsa-miR-6133
- hsa-miR-615-3p
- hsa-miR-6731-5p
- hsa-miR-6763-5p
- hsa-miR-6778-5p
- hsa-miR-6810-5p
- hsa-miR-6825-5p
- hsa-miR-708-5p
- hsa-miR-8085
- hsa-miR-9-5p
- hsa-miR-92a-3p
- hsa-miR-939-5p

microRNA set: histone deacetylase binding
